# GOMF_TAU_PROTEIN_KINASE_ACTIVITY

Organism: Mus musculus
Source: MSigDB 2026.2.Mm, GO molecular function

tau-protein kinase activity

Members (18):
Brsk1, Brsk2, Cdk5, Csnk1d, Gm5157, Gm5890, Gm6176, Gm6882, Gsk3a, Gsk3b, Mark1, Mark2, Mark3, Mark4, Phkg1, Prkaa1, Sik3, Ttbk1

Exact source: GO:0050321
